# tut1

Organism: Homo sapiens
Source: Harmonizome dataset GeneRIF Biological Term Annotations
Set type: biological term
Association: gene-biological term associations from literature-supported statements describing functions of genes
Measurement: association by literature curation

terminal uridylyl transferase 1, U6 snRNA-specific. This gene encodes a nucleotidyl transferase that functions as both a terminal uridylyltransferase and a nuclear poly(A) polymerase. The encoded enzyme specifically adds and removes nucleotides from the 3' end of small nuclear RNAs and select mRNAs and may function in controlling gene expression and cell proliferation.[provided by RefSeq, Apr 2009] (NCBI Entrez Gene Database, 64852)

Genes (3):
- MIR29A (microRNA 29a)
- NEWENTRY
- TUT1 (terminal uridylyl transferase 1, U6 snRNA-specific)
